microRNA set: Type III interferon signaling
Species: Homo sapiens
Database: miEAA, miRPathDB WikiPathways mature

microRNAs (1):
hsa-miR-140-5p
